# TBR1 (T-box brain transcription factor 1)

Organism: Homo sapiens
Source: ChEA3 tissue library, cervix
Content: genes co-expressed with the factor in samples of this tissue

Co-expressed genes (300):
LLNLF-187D8.1, AC091493.1, CTD-2062F14.2, SPATA4, GCM1, RPS2P45, RPS3AP46, SERAC1, AC008686.1, ZNF66, CELF5, ADRB1, OPRK1, CD3G, LRRC4C, ENPP1, PPIL6, GRIA4, SLC26A4, SLC25A48, ADAMTS18, UBTFL11, RP11-350G24.2, MYO3B, RP11-788M5.3,
RP11-638L3.4, HABP2, DNAJB5P1, CT45A9, RNF5P1, OR2A2, RPSAP6, CT45A8, MYADML, ZNF683, FOXJ1, KRT18P36, EMCN, ATP5MC2P4, BCLAF1P2, HMGN1P16, AC083899.1, RP1-203P18.1, GAPDHP68, CBX3P9, PAK5, CDKL1, USF1, PDILT, HMGB3P24,
DCLRE1C, IL1RAPL1, RP11-325O24.5, TRIM67, ZNF385D, HTATSF1P1, RP11-1021N1.1, RP5-928E24.4, NIFKP4, GPR35, RP11-820K3.2, IRX2, ZNF333, CACNA1E, RP11-475E11.9, ABC7-42418200C9.1, DOK2, MIR9-1HG, AC005086.2, SIX3, KCNMB4, GNRHR2P1, ELAVL3, GLDN, MTX1LP,
ITGAD, PAX5, F8A2, TCEANC, PSG2, ARHGAP44, RPL7AP66, FBXL17, ASPRV1, GLRA1, PDE11A, PPIAL4G, LRRC37A, PPARA, AMER3, GNPTAB, ZNF286B, GNG3, TPI1P1, NOVA1, RND2, USP27X, GPM6B, SHROOM1, POU2F3,
GDF5, BTBD7P1, ZNF792, AC074141.3, DPP6, FAM76A, MS4A10, RP1-34L19.1, FAM234B, LRRC19, ADAM5, CTD-2521M24.13, HMGN1P14, KLK2, ZNF483, HNF1B, RIPPLY3, LMO3, CPEB1, SYCP3, ICA1L, KLHDC1, ZNF284, RP4-569D19.5, RP11-266L9.1,
CACNA1D, AFMID, GPLD1, ABC13-48559800H2.1, FKBP9P1, LYPD4, RP11-362F19.2, FAM110D, MIGA1, RP11-154D6.2, RAB12, SRGAP2B, FOXB1, ANKRD13D, BAG4, CALHM1, NUDT4B, NUDT4P2, CACNA1A, FAM124A, IPO8P1, RP11-29H23.5, ZSWIM1, SHANK1, SYCE1L,
MED15P9, KLK7, ITPRIPL1, CTD-3105H18.18, RHD, ANKS4B, CTD-2165H16.3, KB-1980E6.2, RP11-483G21.3, AC002310.17, BROX, KLHL30, MS4A4E, AC004386.4, RP5-994D16.11, NKX3-1, SCUBE1, MEMO1, ASGR1, CDH7, PIGX, GBP1P1, RP11-345J4.3, CTC1, RND1,
ZC2HC1C, RP11-717K11.2, KCNT1, MSX1, SARDH, EMX2, FOXP2, CCNDBP1, NOVA2, CCL26, CT55, SLC22A2, DAW1, ZBTB20, C9orf78, U2AF1L4, ZNF578, STK31, AC013470.6, NEUROD1, SLC60A2P1, CEBPZOS, RP11-451G4.2, POPDC2, CNR2,
ATP8A2, PMF1-BGLAP, CNDP1, KBTBD7, SFI1, ADCY9, MOGAT3, PPM1N, PCNX2, RP11-24B13.2, RP11-628J14.1, DAPL1, CELF4, TRIM72, SHOX, FGF8, MAST3, DPF3, AC000367.1, TSPOAP1, MUC17, RP11-288C17.1, ALG14, SLC35G5, MDGA2,
RP11-349N19.2, LIN52, METTL16, MIXL1, SPMIP5, PRR15L, ZNF570, CNGB1, ZNF688, SLC15A1, RIMKLBP1, SLC4A1, AC006509.7, ZNF514, EFR3B, SLC25A42, FILIP1, BTN3A2, COMP, ANK3, FAM149A, SLC36A3, GDPGP1, KLHL34, SCRG1,
CDH4, WBP2NL, ZSCAN4, CDC42SE1, ERBB3, CCNC, CFAP157, SLITRK1, FAM27E3, RP11-484L7.1, NTNG2, GFAP, DNAH2, CD180, ZNF75A, TPSB2, EIF4BP7, RBFOX3, SULT1A1, SH3GL3, ODAD3, AGBL2, CNKSR2, RSRC1, RNF122,
SLITRK4, MMACHC, PRCP, AICDA, C16orf54, TLCD2, KXD1, STAG2, TIPE1, SLC41A2, KLLN, ZNF285, RP11-354K4.1, RAB2B, FAM184B, PCDHGB6, FAM178B, TNNC1, TLK1, PARD6B, AP1M1, IL12RB1, NEK5, TRPM8, GSDMA
